Organism: Homo sapiens
Source: ChEA3 tissue library, cervix
Content: genes co-expressed with the factor in samples of this tissue

Co-expressed genes (300):
HTR6, KIF5A, FBLL1, RAB39B, GRID2, SYT3, KLHDC8A, RP11-404K5.1, RGS4, NF1P10, CA8, GATA4, MMRN1, CTNNA3, SEMA3D, MAGEA4, PALM3, TMEM179, DCDC2, TP53TG3F, KIF1A, NALF2, BEND4, CAMKV, AC133551.1,
HMX1, OTOL1, NF1P8, TUBB2B, KISS1R, GS1-600G8.4, SOX8, AC243734.1, KAAG1, TP53TG3C, SPMIP2, RNASEH1P1, CDRT15P10, MRPS36P5, RP11-510P12.1, USP44, KCNH2, PPM1E, TINAG, TUBB4A, MKNK2P1, SOX2, PCSK1N, CACNG7, AC092013.1,
PPP1R1A, EFNB3, TOX, RP11-129H15.1, LIN28B, GLDC, SNCB, TP53TG3GP, RP11-191H23.1, TRIML1, GABRD, HCRTR2, TMEM88, HMGB3P18, ENTREP2, RP11-364B14.3, MAGEA5P, CUX2, ZSCAN1, KIF5C, SLC8A2, CLUHP4, RP11-536C10.17, CBLN1, MED15P8,
OR8A1, SUMO1P1, PIANP, RP5-1033K19.2, SYN1, SEMA3E, TBC1D3P1, DEFB134, DASS-161H22.6, SP3P, CCDC63, MYOZ2, TMEM183AP1, CYP1D1P, SLC45A1, ATXN3L, KCNQ2, RP5-961K14.1, CARD18, C2orf69P1, RP11-746M1.2, ZNF705G, RP11-436H11.1, RP11-432M8.17, CTD-2319I12.9,
NR5A2, CH507-236L23.2, CH507-338C24.2, NLRP4, CACNA2D2, HSPA1B, ELOCP18, TATDN2P3, OLIG2, IGLON5, HBQ1, ZNF280A, MAP3K14, SCG2, RP11-47A17.2, CLUHP5, DLGAP3, CDH18, RP11-178C3.8, TGIF2LX, TP53TG3B, UCHL1, ISYNA1, APBB2, RP11-261B23.1,
PRRT4, RNF128, CCT7P2, ADGRG6, MEIOB, NMS, XXBAC-BPG32J3.22, HOXD1, RP11-763B22.7, SRXN1, AC104073.1, PARP1P2, REEP2, RP1-186E20.1, RP11-15H7.2, MRPL9P1, GNAT3, NKX2-5, SPRY1, SCGB3A2, IGHV2OR16-5, SLC32A1, PAX2, ZNF705D, ERBB4,
RP11-673C5.1, NKAIN1P1, NPPC, CES5AP1, ZNF705CP, LRRC53, MAGEA2, MAGEA10, DUX4L19, PANX3, PAX3, PRR36, TRIM48, MLLT10P2, NF1P7, GJA3, CH17-13I23.1, DSCR4, SOSTDC1, DRD5P2, SCAMP5, RP11-165D20.1, CRMP1, DNAJB1, GPC4,
ERHP2, GPC3, PNMA8A, RPE65, MLIP, GAP43, AC136612.1, ADAM2, LDHBP3, UBC, LRRC3B, RP11-81H14.4, ACTG1P22, ZNF849P, SLC7A3, CNN2, GNAQP1, NID1, ZFHX4, KCNC1, C2orf72, MAB21L2, RP11-257I8.1, HMOX1, PDE4DIPP1,
LY6H, OTX2, RSPH14, SBK1, MAGEC1, PHF21B, DDX11L16, MGARP, OLFM3, LRRTM1, SLIT2, CIB2, TUBB3, RP11-536C10.20, DPP3P2, RNASEH1P2, MAP2, FOXG1, ZFHX2, COL11A1, NUDT11, DLGAP1, CCDC140, FGFR3P5, GP1BB,
VAX1, SOCS5P5, ADAM18, KLF14, TRIM49C, RFPL4B, CEND1, BARX2, CNGA4, GJA1, OLFM2, NMBR, CRYM, UQCRFS1P3, FERD3L, FAM90A7, TTBK1, RP11-554D14.4, REG3G, PM20D1, NKAIN1, CXXC4, CFAP77, TRIM49D2, CYP26A1,
COL26A1, MC5R, WASF3, TCF15, LINGO1, OR8A2P, FOXO1B, CCDC106, NPPB, HHIP, BOLA2P3, ZNF853, ZFP69B, CT476828.21, CT476828.5, KASH5, PDZD4, C1orf115, DUX4L9, GTSF1, PHLPP1, CT476828.20, SMIM17, RP11-404K5.2, ADAM11,
FAM169A, RAPGEF2, ACTL6B, HES6, FZD8, BTG4, MEOX2, MTNR1A, LHFPL4, ANKRD1, DUSP15, TPSG1, DRD5, DIRAS1, CHRNA4, GAGE10, RARRES2P6, NEBL, ERICH5, ZNF287, NARS1, AC009477.7, HSP90AA1, VPS37D, BP-2171C21.4

Transcription factor: NR2E1 (nuclear receptor subfamily 2 group E member 1)
